Relations of Homo sapiens UBR4 in MSigDB transcription factor motif sets, through Pathway Commons

UBR4 has its expression controlled by ARNT; E4F1; ELK1; GABPA; GABPB2; HIF1A; IRF7; MAFG; MAX; MAZ; MYC; MYCN; STAT1.